Set: regulation of leukocyte chemotaxis
Species: Homo sapiens
Database: Harmonizome dataset GO Biological Process Annotations 2023
Description: Any process that modulates the frequency, rate, or extent of leukocyte chemotaxis. (Gene Ontology, GO_0002688)
Link: http://amigo.geneontology.org/amigo/term/GO_0002688
Set type: biological process
Association: gene-biological process associations from curated gene annotations
Measurement: association by literature curation

Genes (18):
- ADAM17 (ADAM metallopeptidase domain 17)
- CAMK1D (calcium/calmodulin dependent protein kinase ID)
- EDN2 (endothelin 2)
- EDN3 (endothelin 3)
- F2RL1 (F2R like trypsin receptor 1)
- F7 (coagulation factor VII)
- IL6 (interleukin 6)
- IL6R (interleukin 6 receptor)
- LYN (LYN proto-oncogene, Src family tyrosine kinase)
- MDK (midkine)
- MTUS1 (microtubule associated scaffold protein 1)
- PRSS56 (serine protease 56)
- PTK2B (protein tyrosine kinase 2 beta)
- PTN (pleiotrophin)
- SLC8B1 (solute carrier family 8 member B1)
- SLIT2 (slit guidance ligand 2)
- XCL1 (X-C motif chemokine ligand 1)
- ZNF580 (zinc finger protein 580)
